Organism: Homo sapiens
Source: Alliance of Genome Resources disease annotations
Evidence codes: IAGP association of genotype and phenotype; IEA electronic annotation

Associated genes (1):
- FGFR3 (fibroblast growth factor receptor 3): implicated, IAGP | implicated via orthology, IEA based on fgfr3 (Dre)

Disease: camptodactyly-tall stature-scoliosis-hearing loss syndrome
A syndrome characterized by camptodactyly, tall stature, scoliosis, and hearing loss that has material basis in partial loss of function in the FGFR3 gene on chromosome 4p16.
Identifier: DOID:0111160
Synonyms: camptodactyly, tall stature, and hearing loss syndrome; CATSHLS; CATSHL syndrome; FGFR3-RELATED CATSHL SYNDROME
Parent terms: is a autosomal genetic disease; is a bone development disease; is a syndrome; is a Hearing Loss; is a Congenital Hand Deformities
